Relations of Homo sapiens STAR in curated interaction databases, through Pathway Commons

STAR interacts with AGTRAP (IntAct/BioGRID) [PMID 32296183]; ATF2 (BIND) [PMID 15546613]; CCHCR1 (IntAct/BioGRID/HPRD) [PMID 12909641, 25416956]; CHUK (BIND) [PMID 15808510]; CMTM4 (IntAct/BioGRID) [PMID 32296183]; CTNNB1 (BIND) [PMID 15592430]; DGAT2L6 (IntAct/BioGRID) [PMID 32296183]; E2F1 (BIND) [PMID 11799067, 15706352]; E2F2 (BIND) [PMID 15706352]; E2F3 (BIND) [PMID 15706352]; E2F4 (BIND) [PMID 11799067, 15525513, 15706352, 15782160]; ERBB2 (BIND) [PMID 15380516]; ESR1 (BIND) [PMID 15808510]; FEZ1 (IntAct/BioGRID/HPRD) [PMID 16169070]; FUBP1 (BIND) [PMID 15502847]; H4C1 (BIND) [PMID 15765097]; H4C11 (BIND) [PMID 15765097]; H4C12 (BIND) [PMID 15765097]; H4C13 (BIND) [PMID 15765097]; H4C14 (BIND) [PMID 15765097]; H4C15 (BIND) [PMID 15765097]; H4C16 (BIND) [PMID 15765097]; H4C2 (BIND) [PMID 15765097]; H4C3 (BIND) [PMID 15765097]; H4C4 (BIND) [PMID 15765097].
STAR interacts with H4C5 (BIND) [PMID 15765097]; H4C6 (BIND) [PMID 15765097]; H4C8 (BIND) [PMID 15765097]; H4C9 (BIND) [PMID 15765097]; HDAC1 (BIND) [PMID 15674334]; HTT (IntAct) [PMID 32814053]; IFI35 (BIND) [PMID 15380516]; JUN (BIND) [PMID 15546613]; LIPE (HPRD) [PMID 12925534]; MAGEA11 (IntAct/BioGRID) [PMID 25416956, 25910212, 26871637, 32296183]; MAPK3 (BioGRID) [PMID 19426868]; MYC (BIND) [PMID 15856024]; NCOA3 (BIND) [PMID 15808510]; NFATC2 (BIND) [PMID 15897878]; NUCB2 (BioGRID) [PMID 12909641]; ORC2 (BIND) [PMID 15910003]; POLR2A (BIND) [PMID 15808510, 15899964]; PRKCD (BIND) [PMID 12805378]; RABEP1 (IntAct/BioGRID) [PMID 32296183]; RARA (BIND) [PMID 12805378]; RBL2 (BIND) [PMID 15525513]; REST (BIND) [PMID 15035981]; SMARCA4 (BIND) [PMID 15035981]; SMARCC2 (BIND) [PMID 15035981]; SMPD2 (IntAct/BioGRID) [PMID 32296183].
STAR interacts with SP1 (BIND) [PMID 15674334]; STX8 (IntAct/BioGRID) [PMID 32296183]; TAF1 (BIND) [PMID 15899964]; TCF7L2 (BIND) [PMID 16007074]; TP53 (BIND) [PMID 14623878, 15607964, 15674334]; XRCC5 (BIND) [PMID 15910003]; ZBTB17 (BIND) [PMID 15856024]; ZNF236 (BIND) [PMID 15897878].